Regulator: KLF11 (KLF transcription factor 11)
Species: Homo sapiens
Database: RegNetwork

Targets (7):
- ATXN1 (ataxin 1)
- COL1A2 (collagen type I alpha 2 chain)
- HDAC1 (histone deacetylase 1)
- INS (insulin)
- MAPK1 (mitogen-activated protein kinase 1)
- PDX1 (pancreatic and duodenal homeobox 1)
- SIN3A (SIN3 transcription regulator family member A)
